# Ursolic acid TTD 00011746

Organism: Homo sapiens
Source: Enrichr library DSigDB
Set type: genes related to a drug: targets, kinase assay hits, perturbation signatures and literature links
Resource: http://tanlab.ucdenver.edu/DSigDB/DSigDBv1.0/

Genes (16):
- GSK3B (glycogen synthase kinase 3 beta)
- HDAC6 (histone deacetylase 6)
- HDAC3 (histone deacetylase 3)
- HDAC5 (histone deacetylase 5)
- PPARA (peroxisome proliferator activated receptor alpha)
- MDM4 (MDM4 regulator of p53)
- PTGS1 (prostaglandin-endoperoxide synthase 1)
- AKR1B10 (aldo-keto reductase family 1 member B10)
- MDM2 (MDM2 proto-oncogene)
- PYGM (glycogen phosphorylase, muscle associated)
- PTPN1 (protein tyrosine phosphatase non-receptor type 1)
- PTGS2 (prostaglandin-endoperoxide synthase 2)
- HSD11B1 (hydroxysteroid 11-beta dehydrogenase 1)
- HDAC4 (histone deacetylase 4)
- PLA2G1B (phospholipase A2 group IB)
- HDAC1 (histone deacetylase 1)
